FMN binding
Candida tropicalis MYA-3404, Gene Ontology annotations

Binding to flavin mono nucleotide. Flavin mono nucleotide (FMN) is the coenzyme or the prosthetic group of various flavoprotein oxidoreductase enzymes.

Identifier: GO:0010181
Synonyms: flavin mononucleotide binding
Parent terms: is a ribonucleotide binding; is a anion binding
Aspect: molecular function
Evidence codes: IEA electronic annotation

Genes annotated directly: enables, IEA (31):
CTRG_00491, CTRG_00572, CTRG_00584, CTRG_00589, CTRG_01034, CTRG_01099, CTRG_01149, CTRG_01152, CTRG_01493, CTRG_01730, CTRG_02817, CTRG_02834, CTRG_03198, CTRG_03611, CTRG_03635, CTRG_04114, CTRG_04932, CTRG_05210, CTRG_05934, CYB2, EBP1, EBP7, GLT1, NCP1, NDH51,
OYE2, OYE32, PDX3, PST1, PST2, YCP4
